Organism: Homo sapiens
Source: Harmonizome dataset Rummagene Transcription Factor Associations 2026
Set type: transcription factor
Association: gene-transcription factor associations from automated text-mining of biomedical literature
Measurement: association by text-mining

Genes (80):
ANGPTL2 ARHGAP45 B3GNT3 BRD4 CABYR CALHM6 CDH12 CFAP157 CFAP74 CFTR CHD4 CLCN3 CTDSPL2 CTSF CTTNBP2 DAOA DAP3 DCLK3 DDX60 DSC3 EFCAB13 EXOSC10 FAM187A FHIP1A FNDC3A
GCC2 GPR158 HARS1 ICA1 ICE1 IRX2 KDM6B KLHL40 KY LAMC3 LMCD1 LRP3 LRRC7 MALRD1 MAP3K9 MRPS30 MYH13 MYO1E OTUD7A PAX1 PCDHA5 PCDHGB5 PCK2 PHC3 POU4F1
PRKCQ PROSER2 ROBO3 RPE65 RPS27 RSPH9 RTTN SANBR SCN1A SEMA6A SI SORCS3 SPINK5 ST6GAL2 TCTN2 THBD TNFRSF10C TRAM1L1 TRIM41 TRPV6 TSEN15 TTN UGT3A2 USP34 VPS13B
VSIG10 VWF WWP1 ZFP62 ZNF16

Set: PMC11625982-AJH-100-10-s001.pdf-91-ZNF841_ZNF841
Study: PMC11625982
